NR0B2 (Homo sapiens): relations recorded in curated interaction databases

NR0B2 interacts with AR (BioGRID/HPRD) [PMID 11735420, 17482455]; ATXN3 (IntAct) [PMID 32814053]; CHRD (BioGRID) [PMID 21988832]; CIDEC (IntAct/BioGRID) [PMID 32296183]; CILK1 (IntAct/BioGRID) [PMID 26186194, 28514442, 33961781]; DDX20 (HPRD) [PMID 14963109]; DDX3X (BioGRID) [PMID 28128295]; DNM2 (IntAct) [PMID 32814053]; EHMT2 (BioGRID) [PMID 21566081]; EID1 (BioGRID/HPRD) [PMID 11964378, 14963109, 20516075]; ESR1 (BioGRID/HPRD) [PMID 9773978, 11861507]; ESR2 (HPRD) [PMID 10648597]; ESRRA (BIND/BioGRID) [PMID 15604093]; ESRRG (IntAct/BioGRID) [PMID 14963109, 20516075, 21459093, 32296183]; FN1 (BioGRID) [PMID 21988832]; GPS2 (IntAct/DIP/BioGRID) [PMID 17895379]; GPSM3 (IntAct/BioGRID) [PMID 32296183]; HDAC1 (IntAct/DIP/BioGRID) [PMID 15835920, 17895379, 21262773, 21566081]; HDAC3 (IntAct/DIP/BioGRID) [PMID 15835920, 17895379]; HDAC6 (BioGRID) [PMID 15835920]; HNF1A (BIND) [PMID 14988562]; HNF4A (BIND/IntAct/BioGRID) [PMID 10594021, 11535594, 14988562, 15604093, 16455805, 16488887 and 3 more]; HNF4G (BIND/BioGRID/HPRD) [PMID 15604093]; HNRNPA1 (BioGRID) [PMID 21988832]; ID2 (BioGRID) [PMID 14752053].
NR0B2 interacts with IL32 (BIND) [PMID 15604093]; IL3RA (IntAct/BioGRID) [PMID 21988832]; KLF6 (BioGRID) [PMID 17071613]; LDLRAP1 (BioGRID) [PMID 33961781]; MDM2 (IntAct/BioGRID) [PMID 22197810, 22575647, 33889569]; NCOA3 (BioGRID) [PMID 11668176]; NEUROD1 (BioGRID) [PMID 14752053]; NFKBIA (IntAct) [PMID 21725320]; NPM1 (BioGRID) [PMID 8650544, 9773978]; NR1H2 (BioGRID) [PMID 12198243, 27485016]; NR1H3 (BioGRID) [PMID 12198243, 27485016]; NR1I2 (BioGRID) [PMID 16455805]; NR3C1 (BioGRID) [PMID 27803151, 36613751]; NR5A2 (BIND/IntAct/DIP/BioGRID) [PMID 11668176, 12198243, 14963109, 15707893, 20375098, 20516075 and 4 more]; ONECUT1 (BIND/BioGRID) [PMID 14988562, 18459945]; OXSM (BioGRID) [PMID 33961781]; P2RX3 (BIND) [PMID 15604093]; PAX9 (IntAct/BioGRID) [PMID 20211142]; PEF1 (BioGRID) [PMID 21988832]; PIAS1 (BioGRID) [PMID 27485016]; PLSCR1 (IntAct/BioGRID) [PMID 21988832]; PML (BioGRID) [PMID 8650544, 9773978]; POLR2A (BioGRID) [PMID 12198243]; PPARD (BIND/BioGRID/HPRD) [PMID 15604093]; PPARG (BioGRID/HPRD) [PMID 11696534, 19596656].
NR0B2 interacts with RARA (BioGRID/HPRD) [PMID 8650544, 9773978]; RARG (BIND/BioGRID/HPRD) [PMID 15604093]; RBP5 (BioGRID) [PMID 21988832]; RNF31 (BioGRID) [PMID 19237537]; RUNX2 (BioGRID) [PMID 19594294]; RXRA (BioGRID/HPRD) [PMID 10594021, 12198243, 21988832]; RXRB (HPRD) [PMID 10594021]; RXRG (BioGRID) [PMID 8650544]; SIN3A (BioGRID) [PMID 15314177, 17210713, 21566081]; SIRT1 (IntAct/BioGRID) [PMID 20375098]; SIRT6 (BioGRID) [PMID 20375098]; SIRT7 (BioGRID) [PMID 20375098]; SMAD4 (IntAct/BioGRID) [PMID 21988832]; SMARCA2 (BioGRID) [PMID 15314177, 21262773, 21566081]; SMARCB1 (BioGRID) [PMID 15314177]; SMARCC1 (BioGRID) [PMID 15314177]; SMARCE1 (BioGRID) [PMID 15314177]; SNW1 (BIND/BioGRID/HPRD) [PMID 15604093]; SP2 (BioGRID) [PMID 17071613]; THRA (BioGRID) [PMID 8650544]; TP53 (IntAct/BioGRID) [PMID 22575647, 22737255]; TRAF6 (BioGRID) [PMID 21725320]; VCPIP1 (IntAct/BioGRID) [PMID 28514442]; VDR (BIND/BioGRID/HPRD) [PMID 15604093]; XBP1 (IntAct/BioGRID) [PMID 20211142].
NR0B2 interacts with ZAP70 (IntAct/BioGRID) [PMID 21988832]; ZMYND10 (IntAct/BioGRID) [PMID 21988832].
NR0B2 is in a complex with NR5A2 (CORUM) [PMID 11030331].